Organism: Homo sapiens
Source: Enrichr library DisGeNET
Set type: genes associated with a disease
Resource: https://www.disgenet.org

Genes (27):
AHR, AKR1B10, CCL2, CRLF2, DCAF7, FERMT1, GJA1, HGD, HPSE, IL10, IL7, MIF, MIR132, MUC2, NR5A2, PON1, SMAD4, SRPRA, TACR1, TLR2, TNF, TNFRSF12A, TNFSF8, TP53, TRBV20OR9-2,
TSLP, VHL

Gene set: Chronic colitis
